Organism: Macaca mulatta
Source: Gene Ontology annotations
Aspect: biological process
Evidence codes: IBA biological aspect of ancestor; IEA electronic annotation

Genes annotated directly (2):
- SLC35A2 (solute carrier family 35 member A2): involved in, IBA; IEA
- SLC35A3 (solute carrier family 35 member A3): involved in, IEA

GO term: UDP-galactose transmembrane transport
The process in which UDP-galactose is transported across a membrane.
Identifier: GO:0072334
Synonyms: UDP-galactose membrane transport
Parent terms: is a pyrimidine nucleotide-sugar transmembrane transport
